actin filament polymerization
Candida albicans SC5314, Gene Ontology annotations

Assembly of actin filaments by the addition of actin monomers to a filament.

Identifier: GO:0030041
Synonyms: actin polymerization
Parent terms: is a actin polymerization or depolymerization; is a protein polymerization
Aspect: biological process
Evidence codes: IBA biological aspect of ancestor; IEA electronic annotation

Genes annotated directly (1):
- ARC35 (Arc35p): acts upstream of or within, IEA | involved in, IBA

Genes annotated directly: acts upstream of or within, IEA (4):
- ARC19 (Arc19p)
- PFY1 (profilin)
- ARP3 (actin-related protein 3)
- BNI1 (formin)
